SIPATRIGINE
Homo sapiens, Probes & Drugs

Targets (10):
- CACNA1C (calcium voltage-gated channel subunit alpha1 C): cellular pActivity 5.22
- CACNA1D (calcium voltage-gated channel subunit alpha1 D): inhibitor
- KCNK2 (potassium two pore domain channel subfamily K member 2): biochemical pActivity 5.4; cellular pActivity 5.4
- SCN10A (sodium voltage-gated channel alpha subunit 10): inhibitor
- SCN1A (sodium voltage-gated channel alpha subunit 1): biochemical pActivity 4.75
- SCN2A (sodium voltage-gated channel alpha subunit 2): biochemical pActivity 4.75
- SCN3A (sodium voltage-gated channel alpha subunit 3): biochemical pActivity 4.75
- SCN4A (sodium voltage-gated channel alpha subunit 4): inhibitor
- SCN5A (sodium voltage-gated channel alpha subunit 5): inhibitor
- SCN9A (sodium voltage-gated channel alpha subunit 9): inhibitor
